# protein import

Organism: Arabidopsis thaliana
Source: Gene Ontology annotations
Aspect: biological process
Evidence codes: IEA electronic annotation

The targeting and directed movement of proteins into a cell or organelle. Not all import involves an initial targeting event.

Genes annotated directly (2):
- AGY1 (Albino or Glassy Yellow 1): involved in, IEA
- SECA2 (Preprotein translocase SecA family protein): involved in, IEA

Further genes annotated to more specific terms (6):
HCF106, ALB3, CAO, AT5G28750, PSB29, CPFTSY

Identifier: GO:0017038
Synonyms: protein uptake
Parent terms: is a protein transport
Child terms with annotated genes: protein import into chloroplast thylakoid membrane (6)
